# optic vesicle morphogenesis

Organism: Danio rerio
Source: FishEnrichr library Phenotype GeneRIF Predicted zscore
Set type: genes predicted for the term from their co-expression with genes already linked to it

Genes (90):
- abcc6a (ATP binding cassette subfamily C member 6a)
- adgra2 (adhesion G protein-coupled receptor A2)
- ajuba (ajuba LIM protein)
- amotl2a (angiomotin like 2a)
- bmper (BMP binding endothelial regulator)
- boc (BOC cell adhesion associated, oncogene regulated)
- ccdc80 (coiled-coil domain containing 80)
- ccn2a (cellular communication network factor 2a)
- cdh2 (cadherin 2, type 1, N-cadherin (neuronal))
- cldn5a (claudin 5a)
- col10a1a (collagen, type X, alpha 1a)
- col11a2 (collagen, type XI, alpha 2)
- col18a1a (collagen type XVIII alpha 1 chain a)
- col2a1a (collagen, type II, alpha 1a)
- col4a5 (collagen type IV alpha 5 chain)
- col4a6 (collagen, type IV, alpha 6)
- col9a1b (collagen, type IX, alpha 1b)
- creb3l2 (cAMP responsive element binding protein 3 like 2)
- cxcl12b (C-X-C motif chemokine ligand 12b)
- cyp26b1 (cytochrome P450 family 26 subfamily B member 1)
- dld (deltaD)
- egf (epidermal growth factor)
- entpd5a (ectonucleoside triphosphate diphosphohydrolase 5a)
- ephb4a (eph receptor B4a)
- ephb4b (eph receptor B4b)
- fbn3 (fibrillin 3)
- fgfr2 (fibroblast growth factor receptor 2)
- fgfr3 (fibroblast growth factor receptor 3)
- flncb (filamin C, gamma b (actin binding protein 280))
- flot2a (flotillin 2a)
- foxc1a (forkhead box C1a)
- frem1b (Fras1 related extracellular matrix 1b)
- frem3 (Fras1 related extracellular matrix 3)
- fzd2 (frizzled class receptor 2)
- fzd7a (frizzled class receptor 7a)
- fzd8a (frizzled class receptor 8a)
- gli1 (GLI family zinc finger 1)
- gli2a (GLI family zinc finger 2a)
- gli2b (GLI family zinc finger 2b)
- greb1 (growth regulating estrogen receptor binding 1)
- hapln1a (hyaluronan and proteoglycan link protein 1a)
- hes1 (hes family bHLH transcription factor 1)
- hey1 (hes related family bHLH transcription factor with YRPW motif 1)
- hmcn2 (hemicentin 2)
- hoxb1a (homeobox B1a)
- igf2bp1 (insulin like growth factor 2 mRNA binding protein 1)
- ihhb (Indian hedgehog signaling molecule b)
- krt8 (keratin 8)
- lama5 (laminin subunit alpha 5)
- lamb1a (laminin subunit beta 1a)
- loxl3b (lysyl oxidase like 3b)
- lrp5 (low density lipoprotein receptor-related protein 5)
- meis1b (Meis homeobox 1 b)
- meis3 (myeloid ecotropic viral integration site 3)
- mespbb (mesoderm posterior bb)
- mgp (matrix Gla protein)
- mmp15b (matrix metallopeptidase 15b)
- myh10 (myosin, heavy chain 10, non-muscle)
- myo1b (myosin IB)
- net1 (neuroepithelial cell transforming 1)
- nog2 (noggin 2)
- notch3 (notch receptor 3)
- nrarpa (NOTCH regulated ankyrin repeat protein a)
- ntn2 (netrin 2)
- pard6gb (par-6 family cell polarity regulator gamma b)
- pdgfra (platelet-derived growth factor receptor, alpha polypeptide)
- plod1a (procollagen-lysine, 2-oxoglutarate 5-dioxygenase 1a)
- prdm5 (PR domain containing 5)
- ptch2 (patched 2)
- rasl11b (RAS-like, family 11, member B)
- sdc2 (syndecan 2)
- sec31a (SEC31 homolog A, COPII coat complex component)
- sema3d (sema domain, immunoglobulin domain (Ig), short basic domain, secreted, (semaphorin) 3D)
- serpinh1b (serpin peptidase inhibitor, clade H (heat shock protein 47), member 1b)
- shha (sonic hedgehog signaling molecule a)
- shhb (sonic hedgehog signaling molecule b)
- slc2a10 (solute carrier family 2 member 10)
- slit3 (slit homolog 3 (Drosophila))
- smo (smoothened, frizzled class receptor)
- sox5 (SRY-box transcription factor 5)
- sox9a (SRY-box transcription factor 9a)
- sparc (secreted protein, acidic, cysteine-rich (osteonectin))
- sulf1 (sulfatase 1)
- tbxta (T-box transcription factor Ta)
- tcf7l1a (transcription factor 7 like 1a)
- tgfb3 (transforming growth factor, beta 3)
- vclb (vinculin b)
- wls (Wnt ligand secretion mediator)
- wnt5b (wingless-type MMTV integration site family, member 5b)
- znf503 (zinc finger protein 503)
